# cell fate determination

Organism: Mus musculus
Source: Gene Ontology annotations
Aspect: biological process
Evidence codes: IDA direct assay; IEA electronic annotation; IGI genetic interaction; IMP mutant phenotype; ISO sequence orthology; NAS non-traceable author statement; TAS traceable author statement

The cellular developmental process involved in cell fate commitment that occurs after cell fate specification, in which a cell is irreversibly committed to a cellular developmental fate which is heritable on cell division.

Genes annotated directly (19):
- Pax2 (paired box 2): acts upstream of or within, IMP (occurs in optic cup; results in determination of pigmented epithelial cell) PMID:12756174
- Ptch2 (patched 2): acts upstream of or within, IGI with Ptch1 PMID:24492243 | involved in, IEA
- Ptch1 (patched 1): acts upstream of or within, IGI with Ptch2 PMID:24492243 | involved in, IEA
- Pax6 (paired box 6): acts upstream of or within, IMP (occurs in optic cup; results in determination of pigmented epithelial cell) PMID:12756174
- Prox1 (prospero homeobox 1): acts upstream of or within, IMP (occurs in retina; results in determination of retina horizontal cell) PMID:12692551
- Ebf2 (early B cell factor 2): acts upstream of or within, IDA (results in determination of brown adipocyte) PMID:23499423
- Hand1 (heart and neural crest derivatives expressed 1): involved in, NAS PMID:17891141
- Chrdl1 (chordin-like 1): involved in, ISO
- Jag2 (jagged 2): involved in, NAS PMID:10910909
- Ctnnb1 (catenin beta 1): acts upstream of or within, IMP (occurs in telencephalon; results in determination of CNS neuron (sensu Vertebrata)) PMID:15708565
- Gata3 (GATA binding protein 3): acts upstream of or within, IDA (results in determination of epidermal cell) PMID:12923059
- Ostn (osteocrin): acts upstream of or within, IMP (occurs in fibro/adipogenic progenitor cell) PMID:38232727
- Hoxa2 (homeobox A2): acts upstream of or within, IMP (occurs in 2nd branchial arch) PMID:16221728
- Nkx6-3 (NK6 homeobox 3): acts upstream of or within, IMP PMID:18347062
- Cyp26b1 (cytochrome P450, family 26, subfamily b, polypeptide 1): acts upstream of or within, IMP PMID:16574820
- Barhl2 (BarH like homeobox 2): acts upstream of or within, IMP PMID:12657654
- Notch2 (notch 2): involved in, TAS PMID:12496659; IEA
- Dll3 (delta like canonical Notch ligand 3): involved in, NAS PMID:9272948
- Gata2 (GATA binding protein 2): acts upstream of or within, IDA PMID:10367888

Further genes annotated to more specific terms (22):
Prrx1, Foxg1, Sox17, Gata6, Mef2c, Smarca4, Cdc42, Mesp1, Isl1, Wnt1, Myod1, Ntf3, Tbx2, Bmp4, Fezf2, Wnt7a, Otx2, Nkx2-2, Ascl1, Lbx1, Atoh1, Ntf5

Identifier: GO:0001709
Parent terms: is a cellular developmental process; part of cell fate commitment
Child terms with annotated genes: neuroblast fate determination (1); ganglion mother cell fate determination (1); glial cell fate determination (3); endodermal cell fate determination (2); mesodermal cell fate determination (1); myoblast fate determination (1); muscle cell fate determination (2); asymmetric protein localization involved in cell fate determination (1); neuron fate determination (9); cell fate determination involved in pattern specification (1); cardiac cell fate determination (3)
